L6 intratelencephalic projecting glutamatergic neuron, allen brain
Homo sapiens, Human Reference Atlas ASCT+B tables

Organ: allen brain

Gene markers (13):
- AL136119.1
- THEMIS (thymocyte selection associated)
- AC008127.1
- AC097512.1
- VEGFC (vascular endothelial growth factor C)
- MCTP2 (multiple C2 and transmembrane domain containing 2)
- LINC00378 (long independently transcribed non-coding RNA 378)
- MOXD1 (monooxygenase DBH like 1)
- ADAMTS3 (ADAM metallopeptidase with thrombospondin type 1 motif 3)
- SMYD1 (SET and MYND domain containing 1)
- ANXA1 (annexin A1)
- ITGA11 (integrin subunit alpha 11)
- AP000331.1
